Gene group: General secretory pathway family (SEC-PF)
Species: Drosophila melanogaster
Database: FlyBase gene groups
Identifier: FBgg0001902
Parent terms: subgroup of Protein translocases (PTMI); subgroup of Endoplasmic reticulum secretory and transmembrane protein insertion system (ER-SECIN)
Child terms with annotated genes: Endoplasmic reticulum sec translocon complex subunits (SEC-T) (7); Sec61 translocon complex subunits (SEC61TC) (7)

Endoplasmic reticulum sec translocon complex subunits (SEC-T) (7):
CG8860, Trp1, Sec61alpha, CG13426, Sec63, Sec61gamma, Sec61beta

Sec61 translocon complex subunits (SEC61TC) (7):
- CG13426 (uncharacterized protein)
- CG8860 (uncharacterized protein)
- Sec61alpha (Sec61 alpha subunit)
- Sec61beta (Sec61 beta subunit)
- Sec61gamma (Sec61 gamma subunit)
- Tapdelta (Translocon-associated protein delta)
- TRAM (TRAM)
